Organism: Homo sapiens
Source: Rat Genome Database disease ontology annotations
Evidence codes: EXP inferred from experiment; IAGP association of genotype and phenotype

Genes annotated directly (3):
- SQSTM1 (sequestosome 1): EXP from CTD
- GNE (glucosamine (UDP-N-acetyl)-2-epimerase/N-acetylmannosamine kinase): EXP from CTD PMID:11916006; EXP from CTD PMID:12473780; IAGP from ClinVar; 53 more
- DSC2 (desmocollin 2): IAGP from ClinVar PMID:25741868

Disease: GNE myopathy
A myopathy that is characterized by progressive skeletal muscle atrophy, distal muscle weakness and bilateral foot drop caused by weakness of the anterior tibialis muscles with onset in early adulthood, and that has material basis in mutations in the GNE gene which encodes the rate-limiting enzyme of sialic acid biosynthesis.
Identifier: DOID:0080718
Synonyms: distal myopathy, Nonaka type; DMRV; IBM2; inclusion body myopathy 2; inclusion body myopathy 2, autosomal recessive; inclusion body myopathy, autosomal recessive
Parent terms: is a autosomal recessive disease; is a distal myopathy; is a inclusion body myositis
